# female germline cell

Organism: Drosophila melanogaster
Source: Alliance of Genome Resources curated wild-type expression
Further genes annotated only to more specific terms: 559

Cell that develops into or is itself an egg.

Genes expressed here (43):
- su(Hw) (suppressor of Hairy wing): (adult stage, immunohistochemistry) PMID:23884443; (oogenesis, immunohistochemistry) PMID:23884443
- Tm1 (Tropomyosin 1): (oogenesis, in situ reporter) PMID:27396338; (adult stage, in situ reporter) PMID:27396338
- nclb (no child left behind): (adult stage, immunohistochemistry) PMID:21752937
- goe (gone early): (third instar larval stage, RNA in situ) PMID:25420147; (third instar larval stage, in situ reporter) PMID:25420147
- sosie (sosie): (oogenesis stage S9, in situ reporter) PMID:23213377
- Chrac-16 (Chromatin accessibility complex 16kD protein): (adult stage, in situ reporter) PMID:26851213; (oogenesis, in situ reporter) PMID:26851213
- Dys (Dystrophin): (oogenesis, RNA in situ) PMID:17215867; (oogenesis, immunohistochemistry) PMID:17215867
- Pabp2 (Pabp2): (oogenesis, in situ reporter) PMID:22174071; (adult stage, in situ reporter) PMID:22174071
- vas (vasa): (adult stage, in situ reporter) PMID:31484689; (oogenesis, in situ reporter) PMID:31484689
- Cdc42 (Cell division cycle 42): (oogenesis, immunohistochemistry) PMID:23250210; (adult stage, immunohistochemistry) PMID:23250210
- Sxl (Sex lethal): (adult stage, immunohistochemistry) PMID:21949861
- CtsL1 (Cathepsin L1): (adult stage, in situ reporter) PMID:22174071; (oogenesis, in situ reporter) PMID:22174071
- osk (oskar): (oogenesis stage S9, in situ reporter) PMID:24995797; (oogenesis, in situ reporter) PMID:30672465; 6 more
- eIF4A (eukaryotic translation initiation factor 4A): (adult stage, in situ reporter) PMID:17888422; (oogenesis, in situ reporter) PMID:17888422
- aub (aubergine): (oogenesis, immunohistochemistry) PMID:22303351; (adult stage, immunohistochemistry) PMID:22303351
- tud (tudor): (adult stage, immunohistochemistry) PMID:22303351; (oogenesis, immunohistochemistry) PMID:22303351
- Acf (ATP-dependent chromatin assembly factor large subunit): (adult stage, immunohistochemistry) PMID:26851213; (oogenesis, immunohistochemistry) PMID:26851213; 2 more
- Klp68D (Kinesin-like protein at 68D): (oogenesis, RNA in situ) PMID:12381871; (adult stage, RNA in situ) PMID:12381871
- Ced-12 (Ced-12): (oogenesis, immunohistochemistry) PMID:18163987
- AGO1 (Argonaute-1): (oogenesis, immunohistochemistry) PMID:22445511; (adult stage, in situ reporter) PMID:22445511; 2 more
- arx (asterix): (oogenesis, immunohistochemistry) PMID:23913922; (oogenesis, in situ reporter) PMID:23913922
- krimp (krimper): (oogenesis, immunohistochemistry) PMID:22303351; (adult stage, immunohistochemistry) PMID:22303351
- gro (groucho): (adult stage, immunohistochemistry) PMID:27836963; (adult stage, immunohistochemistry) PMID:21949861; 1 more
- cindr (CIN85 and CD2AP related): (oogenesis stage S1, immunohistochemistry) PMID:25635693; (adult stage, immunohistochemistry) PMID:25635693
- Gart (GART trifunctional enzyme): (oogenesis, in situ reporter) PMID:25294943
- tapas (tapas): (adult stage, immunohistochemistry) PMID:25287931; (adult stage, in situ reporter) PMID:25287931
- AGO3 (Argonaute 3): (adult stage, immunohistochemistry) PMID:22303351; (oogenesis, immunohistochemistry) PMID:22303351
- Dg (Dystroglycan): (oogenesis, immunohistochemistry) PMID:17215867
- Kap3 (Kinesin associated protein 3): (oogenesis, RNA in situ) PMID:12381871; (adult stage, RNA in situ) PMID:12381871
- Rbp9 (RNA-binding protein 9): (adult stage, immunohistochemistry) PMID:23884443; (oogenesis, immunohistochemistry) PMID:23884443
- alphaTub67C (alpha-Tubulin at 67C): (adult stage, in situ reporter) PMID:26121667
- CoRest (CoRest): (oogenesis, immunohistochemistry) PMID:22331351; (adult stage, immunohistochemistry) PMID:22331351
- EndoB (Endophilin B): (oogenesis, RNA in situ) PMID:24401369; (adult stage, immunohistochemistry) PMID:24401369; 2 more
- ck (crinkled): (oogenesis, immunohistochemistry) PMID:25236597; (adult stage, immunohistochemistry) PMID:25236597
- Cul2 (Cullin 2): (oogenesis, immunohistochemistry) PMID:26206612; (adult stage, immunohistochemistry) PMID:26206612
- twin (twin): (adult stage, RNA in situ) PMID:24286029; (oogenesis, RNA in situ) PMID:24286029
- Fs (Follistatin): (oogenesis, RNA in situ) PMID:18077144
- lolal (lola like): (adult stage, RNA in situ) PMID:27401231; (oogenesis, RNA in situ) PMID:27401231
- rin (rasputin): (adult stage, immunohistochemistry) PMID:24069162; (oogenesis, immunohistochemistry) PMID:24069162
- Lsm11 (Lsm11): (adult stage, immunohistochemistry) PMID:27678520; (oogenesis, immunohistochemistry) PMID:27678520
- shu (shutdown): (oogenesis, immunohistochemistry) PMID:22902557
- Stam (Signal transducing adaptor molecule): (oogenesis stage S4, immunohistochemistry) PMID:17664083; (oogenesis stage S5, immunohistochemistry) PMID:17664083; 6 more
- nanos (nanos): (oogenesis, in situ reporter) PMID:30590805; (oogenesis, in situ reporter); 3 more

Identifier: FBbt:00057012
Synonyms: female germ cell
Parent terms: is a germline cell; is a female-specific anatomical entity
Child terms with annotated genes: cystoblast (14); cyst cell of ovary (16); nurse cell (392); oocyte (430)
